Organism: Homo sapiens
Source: miEAA, GO Annotations indirect mature

microRNAs (334):
hsa-let-7b-5p, hsa-let-7c-5p, hsa-let-7e-5p, hsa-let-7f-5p, hsa-let-7g-5p, hsa-miR-100-5p, hsa-miR-101-5p, hsa-miR-106a-5p, hsa-miR-106b-5p, hsa-miR-10a-5p, hsa-miR-10b-5p, hsa-miR-1227-3p, hsa-miR-1233-5p, hsa-miR-1237-5p, hsa-miR-1238-5p, hsa-miR-124-3p, hsa-miR-1247-3p, hsa-miR-1255a, hsa-miR-1255b-5p, hsa-miR-125a-5p, hsa-miR-125b-5p, hsa-miR-1270, hsa-miR-1273h-5p, hsa-miR-1277-5p, hsa-miR-1278,
hsa-miR-1289, hsa-miR-129-2-3p, hsa-miR-129-5p, hsa-miR-1296-3p, hsa-miR-1301-3p, hsa-miR-1303, hsa-miR-1304-3p, hsa-miR-1307-3p, hsa-miR-130a-3p, hsa-miR-130b-3p, hsa-miR-1321, hsa-miR-1343-5p, hsa-miR-138-2-3p, hsa-miR-140-5p, hsa-miR-142-3p, hsa-miR-1468-3p, hsa-miR-146a-5p, hsa-miR-146b-3p, hsa-miR-146b-5p, hsa-miR-149-3p, hsa-miR-155-5p, hsa-miR-16-5p, hsa-miR-17-5p, hsa-miR-181b-5p, hsa-miR-183-5p,
hsa-miR-185-3p, hsa-miR-186-5p, hsa-miR-18a-3p, hsa-miR-18a-5p, hsa-miR-1915-3p, hsa-miR-193a-3p, hsa-miR-193b-3p, hsa-miR-196a-3p, hsa-miR-196a-5p, hsa-miR-199a-3p, hsa-miR-199b-3p, hsa-miR-20a-5p, hsa-miR-20b-5p, hsa-miR-2115-3p, hsa-miR-218-5p, hsa-miR-223-5p, hsa-miR-24-3p, hsa-miR-25-3p, hsa-miR-26a-5p, hsa-miR-27b-3p, hsa-miR-296-3p, hsa-miR-297, hsa-miR-299-3p, hsa-miR-301a-3p, hsa-miR-301b-3p,
hsa-miR-302a-3p, hsa-miR-302b-3p, hsa-miR-302c-3p, hsa-miR-302d-3p, hsa-miR-302e, hsa-miR-30b-3p, hsa-miR-3129-5p, hsa-miR-3144-5p, hsa-miR-3147, hsa-miR-3150a-3p, hsa-miR-3158-3p, hsa-miR-3163, hsa-miR-3173-5p, hsa-miR-3175, hsa-miR-3178, hsa-miR-3189-5p, hsa-miR-3192-3p, hsa-miR-323a-5p, hsa-miR-324-5p, hsa-miR-331-3p, hsa-miR-342-3p, hsa-miR-342-5p, hsa-miR-361-5p, hsa-miR-3613-3p, hsa-miR-3616-3p,
hsa-miR-3660, hsa-miR-3666, hsa-miR-3671, hsa-miR-3689a-3p, hsa-miR-3689b-3p, hsa-miR-3689c, hsa-miR-3714, hsa-miR-371a-5p, hsa-miR-371b-5p, hsa-miR-372-3p, hsa-miR-372-5p, hsa-miR-373-3p, hsa-miR-373-5p, hsa-miR-377-5p, hsa-miR-378a-5p, hsa-miR-381-3p, hsa-miR-3910, hsa-miR-3923, hsa-miR-3924, hsa-miR-409-3p, hsa-miR-421, hsa-miR-423-3p, hsa-miR-424-3p, hsa-miR-4251, hsa-miR-4252,
hsa-miR-4256, hsa-miR-4266, hsa-miR-4267, hsa-miR-4271, hsa-miR-4279, hsa-miR-4284, hsa-miR-4295, hsa-miR-4297, hsa-miR-4319, hsa-miR-4323, hsa-miR-4324, hsa-miR-4425, hsa-miR-4426, hsa-miR-4433a-3p, hsa-miR-4433b-3p, hsa-miR-4438, hsa-miR-4447, hsa-miR-4457, hsa-miR-4472, hsa-miR-4481, hsa-miR-4488, hsa-miR-4491, hsa-miR-4495, hsa-miR-4503, hsa-miR-450b-3p,
hsa-miR-4510, hsa-miR-4526, hsa-miR-454-3p, hsa-miR-4638-5p, hsa-miR-4640-5p, hsa-miR-4646-5p, hsa-miR-4647, hsa-miR-4651, hsa-miR-4657, hsa-miR-4662b, hsa-miR-4664-5p, hsa-miR-4675, hsa-miR-4683, hsa-miR-4695-5p, hsa-miR-4697-5p, hsa-miR-4720-3p, hsa-miR-4721, hsa-miR-4725-3p, hsa-miR-4726-3p, hsa-miR-4726-5p, hsa-miR-4728-5p, hsa-miR-4739, hsa-miR-4741, hsa-miR-4743-5p, hsa-miR-4745-5p,
hsa-miR-4756-5p, hsa-miR-4758-5p, hsa-miR-4762-3p, hsa-miR-4768-3p, hsa-miR-4772-3p, hsa-miR-4779, hsa-miR-4786-3p, hsa-miR-4789-3p, hsa-miR-4793-3p, hsa-miR-483-3p, hsa-miR-484, hsa-miR-486-3p, hsa-miR-486-5p, hsa-miR-488-3p, hsa-miR-491-5p, hsa-miR-498-5p, hsa-miR-5001-3p, hsa-miR-503-5p, hsa-miR-505-3p, hsa-miR-506-3p, hsa-miR-508-5p, hsa-miR-5089-5p, hsa-miR-5093, hsa-miR-511-3p, hsa-miR-5187-5p,
hsa-miR-519a-3p, hsa-miR-519b-3p, hsa-miR-519c-3p, hsa-miR-519d-3p, hsa-miR-520a-3p, hsa-miR-520b-3p, hsa-miR-520c-3p, hsa-miR-520d-3p, hsa-miR-520e-3p, hsa-miR-532-3p, hsa-miR-532-5p, hsa-miR-542-3p, hsa-miR-548aa, hsa-miR-548ad-3p, hsa-miR-548aj-5p, hsa-miR-548ao-5p, hsa-miR-548ap-3p, hsa-miR-548aw, hsa-miR-548ax, hsa-miR-548c-3p, hsa-miR-548f-5p, hsa-miR-548g-5p, hsa-miR-548t-3p, hsa-miR-548x-5p, hsa-miR-5581-5p,
hsa-miR-5585-5p, hsa-miR-5586-3p, hsa-miR-5586-5p, hsa-miR-567, hsa-miR-5680, hsa-miR-5692a, hsa-miR-5692b, hsa-miR-5692c, hsa-miR-580-5p, hsa-miR-583, hsa-miR-589-5p, hsa-miR-6079, hsa-miR-608, hsa-miR-6086, hsa-miR-6127, hsa-miR-6129, hsa-miR-6130, hsa-miR-6133, hsa-miR-615-3p, hsa-miR-616-5p, hsa-miR-619-5p, hsa-miR-620, hsa-miR-6499-5p, hsa-miR-6504-3p, hsa-miR-6512-3p,
hsa-miR-6513-5p, hsa-miR-655-5p, hsa-miR-671-5p, hsa-miR-6719-3p, hsa-miR-6720-5p, hsa-miR-6728-5p, hsa-miR-6730-3p, hsa-miR-6736-3p, hsa-miR-6737-5p, hsa-miR-6741-3p, hsa-miR-6747-5p, hsa-miR-6751-5p, hsa-miR-6752-5p, hsa-miR-6753-5p, hsa-miR-6756-5p, hsa-miR-6757-5p, hsa-miR-6758-5p, hsa-miR-676-5p, hsa-miR-6763-5p, hsa-miR-6764-5p, hsa-miR-6766-5p, hsa-miR-6778-3p, hsa-miR-6778-5p, hsa-miR-6779-5p, hsa-miR-6780a-5p,
hsa-miR-6780b-5p, hsa-miR-6782-5p, hsa-miR-6783-5p, hsa-miR-6785-5p, hsa-miR-6791-3p, hsa-miR-6792-5p, hsa-miR-6798-5p, hsa-miR-6799-3p, hsa-miR-6799-5p, hsa-miR-6803-5p, hsa-miR-6807-5p, hsa-miR-6812-5p, hsa-miR-6815-3p, hsa-miR-6819-5p, hsa-miR-6825-5p, hsa-miR-6828-5p, hsa-miR-6829-3p, hsa-miR-6835-5p, hsa-miR-6836-3p, hsa-miR-6840-3p, hsa-miR-6842-5p, hsa-miR-6846-5p, hsa-miR-6848-5p, hsa-miR-6849-3p, hsa-miR-6856-3p,
hsa-miR-6856-5p, hsa-miR-6873-5p, hsa-miR-6882-3p, hsa-miR-6883-5p, hsa-miR-6887-3p, hsa-miR-6890-3p, hsa-miR-6890-5p, hsa-miR-7106-5p, hsa-miR-7110-5p, hsa-miR-7113-5p, hsa-miR-7151-3p, hsa-miR-7153-5p, hsa-miR-7159-5p, hsa-miR-759, hsa-miR-760, hsa-miR-765, hsa-miR-766-3p, hsa-miR-769-3p, hsa-miR-769-5p, hsa-miR-7703, hsa-miR-7847-3p, hsa-miR-7976, hsa-miR-8063, hsa-miR-8065, hsa-miR-8083,
hsa-miR-874-3p, hsa-miR-876-3p, hsa-miR-877-5p, hsa-miR-92a-2-5p, hsa-miR-92a-3p, hsa-miR-93-3p, hsa-miR-93-5p, hsa-miR-939-5p, hsa-miR-99a-5p

microRNA set: U6 snRNA binding (GO:0017070)
